Organism: Sus scrofa
Source: Gene Ontology annotations
Aspect: molecular function
Evidence codes: IBA biological aspect of ancestor; IEA electronic annotation

Genes annotated directly (6):
- DCLRE1A (DNA cross-link repair 1A): enables, IBA; IEA
- DCLRE1B (DNA cross-link repair 1B): enables, IBA
- DCLRE1C (DNA cross-link repair 1C): enables, IBA
- EXO1: enables, IEA; IBA
- PLD3 (phospholipase D family member 3): enables, IEA
- PLD4 (phospholipase D family member 4): enables, IEA

Further genes annotated to more specific terms (2):
MGME1 EXO5

GO term: 5'-3' DNA exonuclease activity
Catalysis of the sequential cleavage of mononucleotides from a free 5' terminus of a DNA molecule.
Identifier: GO:0035312
Synonyms: 5'-3' exodeoxyribonuclease activity
Parent terms: is a 5'-3' exonuclease activity; is a DNA exonuclease activity, producing 5'-phosphomonoesters
Child terms with annotated genes: single-stranded DNA 5'-3' DNA exonuclease activity (3); double-stranded DNA 5'-3' DNA exonuclease activity (1)
